AWBL
Caenorhabditis elegans, WormBase anatomy annotations

Amphid wing cells, neurons having ciliated sheet-like sensory endings closely associated with amphid sheath

Identifier: WBbt:0003829
Parent terms: is a lateral ganglion left neuron; is a AWB; is a head neuron; part of amphid left sensillum
Child terms with annotated genes: amphid process (5)

Genes expressed here (94):
- inx-19 (Innexin-19): WBPaper00029404; WBPaper00041675; WBPaper00060815
- ceh-41 (Homeobox domain-containing protein): WBPaper00060123 | enriched, WBPaper00061340
- nhr-67 (Nuclear hormone receptor family member nhr-67): WBPaper00035106
- dgk-3 (putative diacylglycerol kinase 3): WBPaper00024671 | enriched, WBPaper00061340
- str-220 (Serpentine receptor class r-10): WBPaper00024671
- pnc-1 (nicotinamidase): WBPaper00045161 | enriched, WBPaper00061340
- ceh-37 (Homeobox domain-containing protein;Homeobox protein ceh-37): WBPaper00006146; WBPaper00024671; WBPaper00060123 | enriched, WBPaper00065841
- srz-27 (pseudo): uncertain, WBPaper00053510
- odr-8 (Ufm1-specific protease): WBPaper00044965
- tax-2 (Cyclic nucleotide-binding domain-containing protein): WBPaper00002584; WBPaper00060815 | enriched, WBPaper00061340; WBPaper00065841
- ttx-7 (Inositol monophosphatase ttx-7): WBPaper00028886 | enriched, WBPaper00061340
- cng-3 (Cyclic nucleotide-binding domain-containing protein): WBPaper00060815; WBPaper00024571; WBPaper00043992 | enriched, WBPaper00065841
- str-163 (Serpentine receptor class r-10): WBPaper00035482; WBPaper00044991 | enriched, WBPaper00065841
- cho-1 (High-affinity choline transporter 1): WBPaper00049020; WBPaper00060815
- myrf-1 (Myelin regulatory factor homolog 1, N-terminal): WBPaper00040293
- sru-38 (Serpentine Receptor, class T): WBPaper00024671; WBPaper00044991 | enriched, WBPaper00061340
- tub-1 (Tubby protein homolog 1): WBPaper00026699 | enriched, WBPaper00061340
- arcp-1 (ANK_REP_REGION domain-containing protein): WBPaper00058877 | enriched, WBPaper00061340; WBPaper00065841
- ceh-9 (Homeobox protein ceh-9): WBPaper00060123; WBPaper00060815 | enriched, WBPaper00065841
- oig-8 (Ig-like domain-containing protein): WBPaper00051345 | enriched, WBPaper00065841
- trpa-1 (Ion transport domain-containing protein;Transient receptor potential cation channel subfamily A member 1 homolog): WBPaper00029313
- arr-1 (Beta-arrestin arr-1): WBPaper00025173
- ift-81 (Intraflagellar transport protein 81 homolog): WBPaper00030726 | enriched, WBPaper00061340
- fkh-2 (Forkhead box protein fkh-2): WBPaper00029400
- mir-124 (ncRNA): WBPaper00035973
- exc-7 (RRM domain-containing protein): WBPaper00058767
- nlp-9 (Neuropeptide-Like Protein): WBPaper00004975
- ace-2 (Carboxylic ester hydrolase): uncertain, WBPaper00006040
- ser-6 (G-protein coupled receptors family 1 profile domain-containing protein): WBPaper00040457
- lim-4 (LIM/homeobox protein lim-4): WBPaper00003593; WBPaper00026818; WBPaper00049020; 2 more | enriched, WBPaper00061340; WBPaper00065841
- rdl-1 (Rentinal Degeneration 3-Like): WBPaper00053500 | enriched, WBPaper00061340
- egl-30 (Guanine nucleotide-binding protein subunit alpha): WBPaper00041990
- kap-1 (Kinesin-associated protein): WBPaper00035482
- mks-5 (Protein fantom): WBPaper00039789 | enriched, WBPaper00061340
- odr-4 (Odorant response abnormal protein 4): WBPaper00003063; WBPaper00044965 | enriched, WBPaper00061340
- kin-29 (Serine/threonine-protein kinase kin-29): WBPaper00005098
- daf-25 (Dauer abnormal formation protein 25): WBPaper00037836
- ceh-30 (Homeobox protein ceh-30): WBPaper00060123 | enriched, WBPaper00061340
- sprr-2 (Sex peptide receptor-related protein 2): WBPaper00056242
- gpc-1 (Guanine nucleotide-binding protein subunit gamma): WBPaper00005150 | enriched, WBPaper00061340; WBPaper00065841
- dyf-13 (Intraflagellar transport protein 56 homolog): enriched, WBPaper00061340 | uncertain, WBPaper00024671
- hda-4 (Histone deacetylase 4): WBPaper00028910
- nlp-3 (Neuropeptide-Like Protein): WBPaper00004975; WBPaper00024671; WBPaper00056096 | enriched, WBPaper00061340; WBPaper00065841
- gpa-6 (Guanine nucleotide-binding protein alpha-6 subunit): WBPaper00024365
- srab-24 (G_PROTEIN_RECEP_F1_2 domain-containing protein): WBPaper00035482 | enriched, WBPaper00061340; WBPaper00065841 | uncertain, WBPaper00053510
- ceh-48 (One cut domain family member): WBPaper00060123 | enriched, WBPaper00061340
- lin-41 (Protein lin-41): WBPaper00061922
- srab-16 (Serpentine Receptor, class AB (Class A-like);Transposase): WBPaper00035482; WBPaper00044991 | enriched, WBPaper00065841
- rgs-3 (RGS domain-containing protein;Regulator of G-protein signaling rgs-3): WBPaper00028963 | enriched, WBPaper00061340; WBPaper00065841
- mef-2 (MEF2 transcription factor homolog): WBPaper00028910
- unc-17 (Vesicular acetylcholine transporter unc-17): WBPaper00049020; WBPaper00060815
- srsx-3 (G-protein coupled receptors family 1 profile domain-containing protein): WBPaper00024671; WBPaper00044991; WBPaper00049114; 1 more | enriched, WBPaper00065841
- kqt-3 (Potassium voltage-gated channel subfamily KQT member 1): WBPaper00025059 | enriched, WBPaper00065841
- dsc-1 (Homeobox protein dsc-1): WBPaper00026870
- dmd-9 (DM domain-containing protein): WBPaper00064718 | enriched, WBPaper00065841
- selt-1.1 (Thioredoxin reductase-like selenoprotein T homolog selt-1.1): WBPaper00051003
- srd-23 (Serpentine Receptor, class D (Delta)): WBPaper00024671; WBPaper00044991 | enriched, WBPaper00061340; WBPaper00065841
- lin-4 (ncRNA): WBPaper00041184
- srv-5 (Serpentine receptor class gamma): WBPaper00053510 | enriched, WBPaper00065841
- osm-6 (Intraflagellar transport protein 52 C-terminal domain-containing protein): WBPaper00002980 | enriched, WBPaper00061340
- ncs-1 (Neuronal calcium sensor 1): WBPaper00004666; WBPaper00050713 | enriched, WBPaper00061340
- arrd-4 (Arrestin C-terminal-like domain-containing protein): WBPaper00060815; WBPaper00024994 | enriched, WBPaper00061340
- dkf-1 (Serine/threonine-protein kinase dkf-1): WBPaper00027322
- tbx-2 (T-box protein 2): WBPaper00006381
- odr-1 (guanylate cyclase): WBPaper00002839; WBPaper00024671; WBPaper00048517; 1 more | enriched, WBPaper00061340; WBPaper00065841
- unc-8 (Degenerin unc-8): WBPaper00060815
- srab-1 (G_PROTEIN_RECEP_F1_2 domain-containing protein): WBPaper00024667
- npr-5 (G-protein coupled receptors family 1 profile domain-containing protein): WBPaper00033064
- sox-2 (HMG box domain-containing protein;Transcription factor sox-2): WBPaper00047042; WBPaper00048517 | enriched, WBPaper00061340; WBPaper00065841
- glna-3 (Putative glutaminase 3): WBPaper00052864
- selt-1.2 (Thioredoxin reductase-like selenoprotein T homolog selt-1.2): WBPaper00051003
- spp-9 (Saposin B-type domain-containing protein): WBPaper00060063
- ptp-3 (Tyrosine-protein phosphatase Lar-like;protein-tyrosine-phosphatase): WBPaper00055062
- efn-2 (Ephrin RBD domain-containing protein): WBPaper00044067 | enriched, WBPaper00061340
- mec-2 (Band 7 domain-containing protein;Mechanosensory protein 2): WBPaper00062197
- unc-9 (Innexin;Innexin unc-9): WBPaper00034741
- str-1 (Seven TM Receptor): WBPaper00002917; WBPaper00029131; WBPaper00044991 | enriched, WBPaper00065841
- daf-11 (Receptor-type guanylate cyclase daf-11;guanylate cyclase): WBPaper00003992; WBPaper00024671; WBPaper00059441 | enriched, WBPaper00061340; WBPaper00065841
- amx-1 (Lysine-specific histone demethylase 1B homolog): uncertain, WBPaper00050558
- aho-3 (Alpha/beta hydrolase domain-containing protein aho-3): WBPaper00040997
- osm-3 (Osmotic avoidance abnormal protein 3): WBPaper00035482
- pef-1 (Serine/threonine-protein phosphatase with EF-hands pef-1): WBPaper00004766
- str-44 (Seven TM Receptor): WBPaper00035482; WBPaper00044991
- srb-13 (Serpentine receptor class beta-13): WBPaper00051449
- wrk-1 (Ig-like domain-containing protein): WBPaper00033047
- ser-5 (G-protein coupled receptors family 1 profile domain-containing protein): WBPaper00032881
- tbb-4 (Tubulin beta-4 chain): WBPaper00036195 | enriched, WBPaper00061340
- lst-1 (Lateral signaling target 1 protein): WBPaper00006194
- srd-11 (G-protein coupled receptors family 1 profile domain-containing protein;Serpentine Receptor, class D (delta)): WBPaper00053510 | enriched, WBPaper00065841
- odr-3 (Guanine nucleotide-binding protein alpha-17 subunit): WBPaper00002917; WBPaper00002996; WBPaper00024365; 1 more | enriched, WBPaper00061340; WBPaper00065841
- srab-4 (Serpentine Receptor, class AB (Class A-like)): WBPaper00024667 | enriched, WBPaper00065841
- srb-16 (Serpentine receptor class beta-16): WBPaper00051449
- tax-4 (Cyclic nucleotide-gated channel): WBPaper00002585 | enriched, WBPaper00065841
- qui-1 (Protein qui-1): enriched, WBPaper00061340 | uncertain, WBPaper00062520

Genes expressed here: WBPaper00024994 | enriched, WBPaper00061340 (6):
C33A12.4, cank-26, dyf-11, K07C11.10, nphp-1, Y55D5A.1

Genes expressed here: WBPaper00053510 (5):
sra-23 sre-43 srh-211 srx-14 srxa-1

Genes expressed here: WBPaper00060123 (12):
ceh-88, ceh-21, ceh-74, ceh-18, ceh-100, ceh-58, ceh-38, zfh-2, ceh-39, ceh-89, ceh-82, ceh-44

Genes expressed here: enriched, WBPaper00061340 (394):
ift-74, spig-12, dyf-19, arf-6, ZK430.5, F55A4.3, R07E5.17, C44B11.1, cysl-1, C02B10.3, nssp-84, B0207.2, T05C12.8, fbxb-115, F38B7.10, fbxb-114, F46C5.9, sto-1, ZC328.3, H06I04.5, F39H12.3, nud-1, mks-2, srh-200, Y52B11B.1,
wdr-31, C14E2.6, daf-19, cnnm-1, tli-1, dyf-6, fbxc-53, F09E5.12, dyf-1, lelo-3, eri-6, cat-6, cert-1, nekl-1, C29H12.6, T10B5.4, E02A10.3, ZC21.10, bkip-1, ral-1, R05D7.3, tcl-2, pde-1, Y106G6G.4, che-13,
mks-1, F18A11.5, T02E9.5, nhr-47, C27A2.8, T14B1.1, C35E7.11, fbxb-45, unc-83, C06E2.1, ptp-1, C03C10.5, ccep-290, Y71F9AL.6, ceh-90, Y44E3A.1, tbc-17, F56F10.2, twk-14, bbs-2, pcmd-1, Y6B3B.1, mbr-1, nssp-81, rpi-2,
Y73F8A.5, Y113G7A.14, F01E11.3, C14E2.4, Y17D7B.10, dyf-18, del-2, F49H12.3, sbt-1, ccch-2, mfb-1, K05B2.2, str-109, srg-7, K12H6.12, tbc-7, dyf-5, ift-20, tmem-231, C24H12.2, C08F1.6, zchc-1A, str-243, C03C10.2, T26A8.3,
C17E4.1, M01A8.1, talp-3, fmi-1, nhr-197, W04A8.3, C34F6.5, C17E4.19, ZC443.2, nhr-198, cest-29, ttc-39B, trx-1, fbxa-24, daf-10, che-6, tsp-3, cutl-26, Y53G8AM.4, C33E10.1, unc-33, hsp-16.41, clc-3, ttbk-7, F48E3.6,
fbxb-108, Y17D7B.2, rep-1, Y13C8A.1, anoh-1, ife-1, nhr-230, lact-4, che-7, F42G2.5, eva-1, C18D11.7, fbxb-77, mab-20, F55D12.1, tppp-1, arl-3, lntl-1, gpb-1, C54G6.2, acs-13, pdl-1, cla-1, pde-6, sti-1,
egl-43, mksr-2, kqt-1, F54H5.14, xbx-1, C04A11.2, glb-25, K02E10.5, mksr-1, C47D12.5, bbs-8, cwp-2, fbxb-107, pghm-1, K02B12.2, efn-4, nlg-1, C48B4.3, F38B7.3, F07C6.4, hlh-14, dom-3, lgc-20, famh-161, C17H11.2,
rab-28, daf-7, ZC13.2, M01D1.12, H10D18.1, dylt-2, ethe-1, C04B4.4, sue-1, fbxc-25, cey-4, dyf-2, C17E4.2, B0250.18, magu-2, che-11, math-34, ZK809.5, rip-1, ZK813.5, arl-13, nssp-1, aakg-3, lon-2, F21C10.3,
clc-7, tmem-17, ift-139, nphp-4, sft-1, hot-5, daf-3, F59G1.4, C34F6.7, C04E7.3, T01D3.3, AH9.3, Y22D7AL.4, Y50C1A.2, sri-47, F59B1.4, Y47G6A.32, T24B8.7, dyf-17, Y39B6A.9, ZK287.1, fbl-1, tkr-3, daf-18, fkh-8,
C25B8.8, lag-1, F30A10.15, F46H5.5, bbs-1, fbxb-44, fbxb-8, cec-8, unc-2, lst-5, F18E9.1, ZC373.5, mks-6, maph-9, tag-4, lin-24, F17A9.4, snf-1, ptb-1, egl-2, ccep-135, B0198.3, rsef-1, dnj-25, F44E5.5,
mlh-1, clc-27, lin-49, klp-13, T01B10.5, ric-19, ifta-2, F52E4.5, dyf-7, dzpr-1, hsp-16.2, bbs-9, B0228.1, xbx-4, ift-43, pcdr-1, F10C1.9, fbxb-69, cls-1, F59B10.2, osm-1, aqp-12, ZK1236.9, plx-2, fbxc-20,
C44B11.6, tbc-20, nhr-283, hlh-3, Y106G6H.13, igcm-1, tctn-1, ces-1, K07E3.9, rund-1, ZK792.7, K08E7.6, zyg-8, del-3, uba-1, fbxc-15, casy-1, cil-7, nlp-47, C35D10.12, cpna-4, lin-2, fbxa-27, fbxb-67, T02E1.8,
tmem-107, zhp-3, wdr-60, sdz-14, F48E3.9, C40A11.6, K04F10.2, clc-6, trpp-4, C35E7.2, F54D5.9, ldb-1, F53B1.2, fbxb-26, catp-3, nstp-6, fbxa-81, F53C3.4, hsp-16.48, T05G5.5, ZK682.7, gogo-1, fbxb-19, bbs-4, ceh-62,
syd-9, C14A11.5, Y54F10BM.9, sax-7, F13E9.11, C17E4.20, D1007.3, Y66D12A.30, F29A7.8, fmil-1, inpp-1, egl-46, F33E2.5, cfap-20, ZK856.14, hda-5, fbxb-100, C06E7.4, F49E12.8, fbxb-78, R06C1.6, ZK54.3, T13A10.2, hda-2, W01A8.6,
dro-1, ensa-1, R01H2.8, osm-12, jbts-14, F44E5.4, R04E5.7, F08C6.5, sdpn-1, ugt-50, fbxb-18, F58F9.1, ifta-1, T02C1.2, F33A8.7, C43H6.6, Y48C3A.5, ist-1, osm-5, fbxb-70, rpi-1, F53G12.4, dyf-3, T27A10.2, bbs-5,
tbc-18, fbxa-103, trx-4, H43I07.4, F19G12.3, C42D4.18, che-10, mks-3, gasr-8, PDB1.1, VM106R.1, clp-6, fbxb-106, tsp-20, ceh-75, che-2, ten-1, K01A2.10, met-1

Genes expressed here: enriched, WBPaper00061340; WBPaper00065841 (48):
- ador-1 (G-protein coupled receptors family 1 profile domain-containing protein)
- C05C9.2 (uncharacterized protein)
- C13G3.1 (ELYS)
- C23G10.10 (uncharacterized protein)
- C31H2.3 (uncharacterized protein)
- C39D10.5 ('chromo' domain containing protein)
- ceh-57 (Homeobox domain-containing protein)
- ceph-41 (Rhodanese domain-containing protein)
- che-12 (Crescerin-like protein che-12)
- che-3 (Cytoplasmic dynein 2 heavy chain 1)
- cng-2 (Cyclic nucleotide-binding domain-containing protein)
- dhhc-11 (Palmitoyltransferase)
- dpy-8 (Nematode cuticle collagen N-terminal domain-containing protein)
- F10E9.1 (uncharacterized protein)
- F20G2.6 (uncharacterized protein)
- F27C1.11 (Doublecortin domain-containing protein)
- F41E7.9 (RING-type domain-containing protein)
- F46F2.5 (CDT1 domain-containing protein)
- gpa-3 (Guanine nucleotide-binding protein alpha-3 subunit)
- gtnt-33 (Glycosyltransferase family 92 protein)
- gtnt-48 (Glycosyltransferase family 92 protein)
- hot-4 (Homolog of Odr-2 (Two))
- hrg-6 (Heme transporter hrg-6)
- mapk-15 (Mitogen-activated protein kinase 15)
- nex-4 (Annexin)
- nssp-28 (UPF0506 domain-containing protein)
- nssp-67 (Neuropeptide-Like Protein)
- nssp-91 (Neuropeptide-Like Protein)
- R01E6.7 (DUF19 domain-containing protein)
- R02D5.6 (G-protein coupled receptors family 1 profile domain-containing protein;Serpentine receptor class gamma)
- sox-4 (Sex-determining region Y protein)
- sqt-2 (Nematode cuticle collagen N-terminal domain-containing protein)
- srg-30 (Serpentine receptor class gamma-30)
- srh-30 (Serpentine Receptor, class T)
- srsx-16 (G-protein coupled receptors family 1 profile domain-containing protein)
- srt-12 (G protein-coupled receptor;Serpentine Receptor, class T)
- srt-62 (Serpentine Receptor, class T)
- sru-39 (Serpentine Receptor, class T)
- srv-31 (G-protein coupled receptors family 1 profile domain-containing protein)
- str-240 (Serpentine receptor class r-10)
- T02G5.3 (EF-hand domain-containing protein)
- T08G5.15 (T20D4.11-like domain-containing protein)
- T13C2.7 (uncharacterized protein)
- T24C4.3 (Protein DPCD)
- tmem-138 (Transmembrane protein 138)
- tmem-189 (Lipid desaturase domain-containing protein)
- tmem-218 (uncharacterized protein)
- Y102A11A.9 (HALZ domain-containing protein;Lebercilin domain-containing protein)

Genes expressed here: enriched, WBPaper00065841 (125):
- ins-21 (putative insulin-like peptide alpha-type 1)
- Y38H6C.8 (C-type lectin domain-containing protein)
- nssp-62 (Neuropeptide-Like Protein)
- rab-37 (RAB family)
- ets-8 (ETS domain-containing protein)
- cal-4 (EF-hand domain-containing protein)
- osta-1 (Organic solute transporter alpha-like protein 1)
- T08G5.14 (pseudo)
- F53F8.6 (uncharacterized protein)
- C15C8.8 (uncharacterized protein)
- H06A10.1 (DM13 domain-containing protein)
- nimk-1 (non-specific serine/threonine protein kinase)
- hrg-4 (Heme transporter hrg-4)
- srx-114 (7TM GPCR serpentine receptor class x (Srx) domain-containing protein)
- C38C5.1 (SAP30_Sin3_bdg domain-containing protein)
- T06G6.3 (Coiled-coil domain-containing protein 146)
- C36B7.4 (uncharacterized protein)
- C38H2.3 (Wsv136)
- R13H7.2 (G-protein coupled receptors family 1 profile domain-containing protein)
- W04A4.6 (NFACT-R_1 domain-containing protein)
- Y48G8AR.2 (FYVE-type domain-containing protein)
- F46A8.13 (ncRNA)
- nssp-66 (uncharacterized protein)
- rhgf-2 (DH domain-containing protein)
- Y64G10A.2 (DUF148 domain-containing protein)
- nhr-36 (Nuclear hormone receptor E75)
- npr-14 (G-protein coupled receptors family 1 profile domain-containing protein)
- Y67H2A.9 (pseudo)
- str-169 (Serpentine receptor class r-10)
- sre-27 (Serpentine receptor class epsilon-27)
- F13H10.9 (uncharacterized protein)
- rga-6 (Rho-GAP domain-containing protein)
- nlp-1 (Neuropeptide-like protein 1)
- nssp-13 (Neuropeptide-Like Protein)
- npr-26 (G-protein coupled receptors family 1 profile domain-containing protein)
- F38E11.6 (Adenylate kinase)
- R08A2.7 (Peptidase_M16_M domain-containing protein)
- T07D10.1 (CX domain-containing protein)
- ugt-54 (glucuronosyltransferase)
- srt-43 (Serpentine Receptor, class T)
- sre-5 (Serpentine Receptor, class E (epsilon))
- C50A2.7 (PAN-3 domain-containing protein)
- F20A1.4 (HMG box domain-containing protein)
- nhr-158 (Nuclear Hormone Receptor family)
- str-153 (Serpentine receptor class r-10)
- M02A10.1 (uncharacterized protein)
- nssp-85 (Protein quiver)
- C30F12.3 (Conserved plasma membrane protein)
- srh-68 (Serpentine Receptor, class H)
- srd-14 (pseudo)
- R12B2.3 (Ras-associating domain-containing protein)
- nlp-99 (Neuropeptide-Like Protein)
- daf-28 (uncharacterized protein)
- npr-18 (Neuropeptide receptor 18)
- acdh-6 (putative acyl-CoA dehydrogenase 6)
- str-135 (Serpentine receptor class r-10)
- ZC455.1 (DH domain-containing protein;LIM domain protein;RING-type domain-containing protein;UDENN domain-containing protein)
- oac-40 (Acyltransferase)
- T28D9.16 (uncharacterized protein)
- ckr-1 (G-protein coupled receptors family 1 profile domain-containing protein)
- F52D10.4 (G-protein coupled receptors family 1 profile domain-containing protein)
- srh-15 (Serpentine Receptor, class H)
- srd-55 (Serpentine receptor class delta-55)
- Y9C2UA.1 (Seven TM Receptor;uncharacterized protein)
- gst-40 (Glutathione S-transferase)
- ssr-2 (Sperm-Specific family, class R)
- str-174 (Serpentine receptor class r-10;Seven TM Receptor)
- glb-11 (GLoBin related)
- R02D5.4 (Ovule protein)
- kvs-4 (BTB domain-containing protein;putative voltage-gated potassium channel subunit kvs-4)
- str-93 (Serpentine receptor class r-10)
- kvs-2 (BTB domain-containing protein)
- sre-9 (Serpentine Receptor, class E (Epsilon))
- sri-20 (Serpentine Receptor, class I)
- str-268 (Serpentine receptor class r-10;Seven TM Receptor)
- srh-18 (Serpentine Receptor, class H)
- ZK418.2 (BTB domain-containing protein)
- F46A8.11 (DUF7154 domain-containing protein)
- srsx-35 (G-protein coupled receptors family 1 profile domain-containing protein)
- ZC487.1 (ATP-grasp domain-containing protein)
- xbx-3 (X-BoX promoter element regulated)
- tat-6 (Phospholipid-transporting ATPase)
- ZK757.1 (uncharacterized protein)
- Y40C5A.4 (G-protein coupled receptors family 1 profile domain-containing protein;GP-PDE domain-containing protein)
- lron-15 (Chaoptin)
- str-116 (Serpentine receptor class r-10)
- ZC487.2 (G_PROTEIN_RECEP_F1_2 domain-containing protein)
- lsl-1 (C2H2-type domain-containing protein)
- C17G10.7 (uncharacterized protein)
- nssp-14 (uncharacterized protein)
- R10F2.4 (RRP12-like protein)
- cut-6 (Cuticlin-6)
- W01A8.7 (pseudo)
- C28A5.6 (Protein kinase domain-containing protein)
- Y40H7A.4 (Methyltransferase FkbM domain-containing protein)
- npr-7 (G-protein coupled receptors family 1 profile domain-containing protein)
- cdkl-1 (Cyclin-dependent kinase-like 1;cyclin-dependent kinase)
- Y40B10A.5 (G-protein coupled receptors family 1 profile domain-containing protein)
- sre-12 (Serpentine receptor class epsilon-12)
- atf-8 (BZIP domain-containing protein)
- srh-67 (Serpentine Receptor, class H)
- flp-6 (QQDSEVEREMM)
- W05E10.2 (uncharacterized protein)
- Y43F8B.10 (T20D4.11-like domain-containing protein)
- gpa-13 (Guanine nucleotide-binding protein alpha-13 subunit)
- srsx-14 (G-protein coupled receptors family 1 profile domain-containing protein)
- twk-11 (Potassium channel domain-containing protein)
- F46B6.9 (uncharacterized protein)
- dop-6 (G-protein coupled receptors family 1 profile domain-containing protein)
- nas-7 (Zinc metalloproteinase nas-7)
- hst-3.1 (Sulfotransferase domain-containing protein)
- F46A8.8 (Galectin)
- T14E8.2 (uncharacterized protein)
- nssp-41 (MS Related Protein)
- ZC266.1 (G-protein coupled receptors family 1 profile domain-containing protein)
- scd-2 (ALK tyrosine kinase receptor homolog scd-2)
- R02D5.9 (uncharacterized protein)
- T04C12.9 (CX domain-containing protein)
- H41C03.3 (uncharacterized protein)
- irld-24 (Receptor L-domain domain-containing protein)
- C11E4.8 (Neuropeptide-Like Protein;Organic solute transporter alpha-like protein;uncharacterized protein)
- ZK418.11 (NR LBD domain-containing protein)
- F16C3.3 (TPX2 domain-containing protein)
- sra-35 (Serpentine Receptor, class T)
- dct-15 (RGS domain-containing protein)

Further genes annotated to more specific terms (3):
arrd-6, pam-1, pkc-2
